Organism: Homo sapiens
Source: ChEA3 tissue library, cervix
Content: genes co-expressed with the factor in samples of this tissue

Co-expressed genes (300):
LTBP2, TMEM132D, PNMA8B, HYDIN2, PDZRN3, LRFN5, PRR16, RSPO1, SGCD, SULF1, NDN, CYS1, XG, GRIA3, FAP, FRZB, DPP4, TENM4, IL33, FIBIN, ALDH1A2, PKIG, MOXD1, PDGFD, GNA14,
HPSE2, ISLR, SFRP1, PTN, EMILIN1, LRRC17, SGIP1, VIM, ADGRL4, MFAP4, MEGF10, COL21A1, ACSS3, COL14A1, TMEM252, OLFML3, HEPH, PCDHGA12, CTHRC1, ADCY8, THBS2, SNCAIP, SELENOP, MGP, ESR1,
C1QTNF7, PCDHGA3, CORO2B, LUM, BRINP1, MDK, CTSK, TMEM200A, TMEM35A, CDO1, CCDC178, DOK5, PCDHB5, STMN2, PAMR1, PCDHGB7, SPON2, AEBP1, THY1, COL6A3, CTSO, PCDHGA4, RXFP1, EPS8, NLGN1,
TMEM215, STON1, RNF144A, KCND2, ASTN1, GPRASP2, CCL11, AKAP19, KIAA1755, TRPA1, PLPP4, TMEM204, METTL24, NAP1L3, MFAP5, GSN, LRCH2, PCDHGB4, MTCL3, PTGDR, CSRNP3, ZNF454, TCEAL7, F2R, MAGEL2,
MMP2, CALD1, EDA2R, RCAN2, PRSS35, NPR2, HSPB2-C11orf52, MAPK10, RSPO2, NEFM, MYLK, C1QTNF5, COL6A2, GPNMB, COL6A1, AMOT, PALLD, KRTAP1-5, EFEMP2, MMP16, LOXL1, POSTN, RP11-578F21.10, CDH13, CASP12,
PCDHGA11, BGN, FNDC4, RAB9B, ADAM33, TEK, DCAF12L2, RASL12, MAP1A, ZNF502, CADPS2, GTF2A1L, SNAP91, ST8SIA2, ANK2, TIMP2, C14orf132, CPXM1, PCDH10, CHRM2, MFGE8, SPATA18, SRPX2, HSPB2, PTGES3P1,
DIXDC1, ANKRD35, DCN, CATSPERT, SERPING1, KANK2, GREM1, TMSB15A, PTGFR, FAM162B, PCDH18, SPHKAP, KCNK2, PTPN21, RP11-703I16.3, FMOD, DACH1, ABCA6, LOC100421166, RP11-798K23.5, DNAI3, TRHDE, PCDHA6, PCDHGB2, ALDH1A1,
RP13-565O16.2, HOXA13, LRRN1, MITF, MYO1D, DACT1, CTTNBP2, APPL2, VAT1L, TRIB2, CNRIP1, RBM24, TCEAL2, ADAMTS7, HOXD12, COL24A1, LL0XNC01-240C2.1, ABCA9, CDH11, NR0B1, HOXD13, KDR, PCDHGA2, PBXIP1, HSD17B14,
MAP1B, H2BW2, TMEFF1, TCF4, RND3, TMOD1, MXRA8, GNG8, RBMXP4, CLIP3, BACE1, SNX9, MMP23A, CEMIP, TAGLN, DDAH2, DCHS1, MIMS2, MAGED4, PROS1, C1S, ZNF521, TSPYL5, NRP2, TPST1,
TSPAN9, HSPB6, MYZAP, WNT2, PARVA, ZNF135, ECM1, PLXDC2, GPRASP1, PLEKHA4, MAP6, NIPAL2, PCDHGB3, CLIP2, LRRN4CL, IL17RD, PKD2, ANGPTL2, PCDHB3, PDGFC, COL8A2, CYP7B1, MAGEH1, SPOCK1, COL1A2,
CNTNAP3P1, CLIC4, TSHZ3, LPAR1, FBLN5, PRRX1, CLDN11, BCL2L10, EVA1B, ARHGAP24, CCDC80, POMC, GAS2, TRO, LAYN, FAT3, LCNL1, PCDHA3, SERPINF1, WT1, GTF2IP4, PURG, PCDHB7, MAGED4B, ITM2C,
TBC1D3E, TCEAL5, PCDHA2, MEX3B, CYBRD1, DPYSL3, PRKG2, ZEB1, OLFML1, C1R, PDGFRB, RET, ETV1, HMCN1, SALL1, B3GALNT2P1, ATP5PBP5, DIP2C, HFM1, UBL3, OR7E102P, MMP3, KCNT2, WBP1L, ADRA1D

Transcription factor: NR2F2 (nuclear receptor subfamily 2 group F member 2)
